coenzyme A catabolic process
Aspergillus nidulans FGSC A4, Gene Ontology annotations

The chemical reactions and pathways resulting in the breakdown of coenzyme A, 3'-phosphoadenosine-(5')diphospho(4')pantatheine, an acyl carrier in many acylation and acyl-transfer reactions in which the intermediate is a thiol ester.

Identifier: GO:0015938
Synonyms: CoA catabolism; coenzyme A breakdown; coenzyme A catabolism; coenzyme A degradation
Parent terms: is a coenzyme A metabolic process; is a sulfur compound catabolic process; is a purine-containing compound catabolic process; is a nucleoside phosphate catabolic process
Aspect: biological process
Evidence codes: IBA biological aspect of ancestor

Genes annotated directly (1):
- ANIA_02938 (8-oxo-dGTP diphosphatase): involved in, IBA
